Kinase: ULK4 (unc-51 like kinase 4)
Species: Homo sapiens
Database: KEA3, STRING library
Content: functional partners from STRING

Associated proteins (421):
CLIP4, DNAAF5, ATG16L1, MTMR7, PIK3CB, ZNF746, TSSK6, RERE, PRKACB, SCNN1B, ULK3, PAFAH1B1, TBX5, KIF26A, BMPR1A, KIF27, UVRAG, LETM1, LARGE1, GABRA4, TRIM68, RSPH6A, ATG16L2, SBF1, MTHFR,
CACNB2, SEC16A, HID1, ENPP6, TOGARAM2, CABCOCO1, CHRNA10, CBX7, ATG14, CHRNA9, WSCD2, PLEKHA7, KIF24, KIF6, SLC12A1, MCPH1, GOLGA8B, TBC1D15, WAC, SMC2, ATG10, RSPH4A, TRAPPC8, STKLD1, GRAMD1B,
DNA2, PIK3C2G, ODF2, EBF4, DNM1L, KIF3C, CMTM7, SULT1A4, DRC11, PASK, ATG4C, CD82, CDK5RAP2, KIF3B, EBF3, A2ML1, CCK, RAB24, WDFY3, STK36, ZNF652, ST7L, NCAPD2, GABRA3, FZD3,
RNF207, FZD8, SUPT20H, GABARAP, KIF4B, PRKX, KBTBD7, ATG13, KCNJ1, CTNNB1, CDK5R1, PPP2R3A, GNAI3, EIF3M, MAP1LC3C, PTCH1, NPPA, COG8, LPP, FIGN, CDC7, HDAC6, KRABD3, SPAG6, TMEM116,
ATG12, TBX3, PPP2R1A, MCM7, TOP2B, CAPZA1, WHR1, WNK2, SPAG16, ITPKA, STRADA, WDR45B, ATG3, AKT1S1, GABRA5, SPINK8, HFE, UHRF1, CNNM2, OASL, TOGARAM1, DNAH5, GABARAPL2, HEATR6, KIF25,
LOXL1, PRKAR2B, SDCBP, KIF23, CCDC13, KIF9, APPL1, NXF5, KIF14, GUCY1A1, KIF21B, SUFU, KIF18B, NAA25, CHRNA5, SEC23A, DNMT3A, BECN1, PNPLA6, HECTD4, ACVR1B, CDCA7L, AHCYL1, KIF5B, NME5,
SLFN12L, MTOR, FZD1, CHRNB2, GINS4, TGFBR1, KIFC1, XAB2, PHETA1, EBF2, AHCYL2, MECOM, STK40, KIF3A, ULK2, KATNAL2, MOV10, XTBD1, MAP1LC3A, KCNH2, GMEB2, WIPI1, EYA4, TTLL1, WDR45,
FOCAD, HIRA, SFRP1, KIF18A, PLCD3, CHRNB4, VPS13B, KIF26B, GNG4, ORMDL1, CDK5R2, GPR20, SMURF1, SLC24A4, RABGAP1, MBD5, RFC3, FRZB, CHAMP1, FZD5, ACVRL1, AMBRA1, PACRG, LLPH, CEP43,
GABARAPL1, MAP4, PRKAR1B, SFRP2, ITGA9, SYNPO2L, FZD4, CHRNA2, UBAP2L, PIK3C3, UBE2V1, TANGO6, TTC12, MBOAT7, WNK1, ACVR1C, XIRP1, DAB2IP, SCN10A, NXF1, SLFN12, SEC22C, SPNS2, FZD9, RASD1,
ATG7, CSNK1G3, FRMD3, PRKG2, DNAH11, ADGRB3, DRC10, AP3S1, GNAI1, AHCY, HEATR4, COPA, KIF13A, CNBD2, UHRF2, ATP2B1, PRKACA, KMT2C, KIF15, KIF11, NEDD4L, PRKG1, KIF1C, CENPE, AKAP13,
GUCY1B1, ALPK3, SEC24A, KIF2C, UCK1, AK7, KIF7, SBF2, DENND2A, TBC1D31, SLC12A7, PPP1R3A, SQSTM1, PIM2, TPX2, KIF20A, PSORS1C1, NME7, EVX1, NEDD4, ACAD10, FASTKD4, ICA1, PORCN, FZD6,
DHH, NF1, KIF4A, DDX55, PPM1K, FBXO43, CBY1, PRKAR2A, ATP6V0B, KIF17, TRIM5, ATG2A, ADI1, GNG7, CHRNA7, KIF1A, KIF22, OTUD7A, SEC24B, KLHL18, PRKAA2, SH3GLB1, MELK, KIF20B, IHH,
TOP2A, ARL2, ATG101, SH2B3, DPCD, ANXA2R, KLHL24, DENND2B, PACRGL, FZD10, FYCO1, SFRP4, CHRNA6, ADCY9, ATXN2, SHH, SEC16B, KIF2A, KIF19, STK31, PNPLA7, ULK1, MAP1LC3B2, ZNF229, UBE3C,
ICA1L, A1BG-AS1, KIF21A, ATG4B, CYP1A2, ATG5, SLC39A8, VPS11, FGF5, GRB14, BNIP3, KIFC3, SLC4A7, CDKL4, SOX6, ZBTB22, NCAPG2, PRKACG, EXTL3, RCHY1, AMT, CCDC77, SFRP5, CARHSP1, SCN5A,
PLEKHG1, RB1CC1, PRPSAP1, KIF5A, TRIB3, FZD2, SMO, FZD7, BMPR1B, KIF1B, EIF4G1, INTS4, TRAFD1, KIFC2, ATG9A, RPTOR, LETM2, PDZD2, SLC12A3, KATNAL1, PTCH2, WIPI2, CDKN2AIP, VTI1B, GNG2,
DENND2C, TRAK1, ZNF215, EBF1, KIF5C, ARL13A, FNDC3A, ATG4A, EFCAB13, CHRNA4, CLCN6, BCL2L1, NXT1, CASZ1, BRCA1, KIF2B, KIF12, PIK3R4, STARD9, CCBE1, AK8, CHRFAM7A, TEKTL1, TLCD4, TRAPPC10,
CHRNA3, MAP4K3, PTPRD, ANKRD40, CORIN, PRKAG1, MTFMT, KIF13B, EIF4EBP2, PTPRA, TMEM209, PPP1R8, PIK3C2B, CYP17A1, KIF16B, UTS2, PRKAR1A, KCNIP2, FGF19, ATG4D, NT5C2
